Organism: Xenopus tropicalis
Source: Alliance of Genome Resources disease annotations
Evidence codes: IEA electronic annotation

Associated genes (35):
- adcy9 (adenylate cyclase 9): marker via orthology, IEA based on Adcy9 (Rno) | implicated via orthology, IEA based on ADCY9 (Hsa)
- bcl2 (B-cell CLL/lymphoma 2): marker via orthology, IEA based on Bcl2 (Rno)
- cdhr3 (cadherin related family member 3): implicated via orthology, IEA based on CDHR3 (Hsa)
- dennd1b (DENN/MADD domain containing 1B): implicated via orthology, IEA based on DENND1B (Hsa)
- epx (eosinophil peroxidase): marker via orthology, IEA based on EPX (Hsa)
- fas (Fas cell surface death receptor): marker via orthology, IEA based on Fas (Rno)
- faslg (Fas ligand): marker via orthology, IEA based on Faslg (Rno)
- gc (group-specific component (vitamin D binding protein)): marker via orthology, IEA based on GC (Hsa)
- hpgds (hematopoietic prostaglandin D synthase): implicated via orthology, IEA based on HPGDS (Hsa)
- ifngr2 (interferon gamma receptor 2 (interferon gamma transducer 1), gene 1): implicated via orthology, IEA based on IFNGR2 (Hsa)
- ifngr2.2 (interferon gamma receptor 2 (interferon gamma transducer 1), gene 2): implicated via orthology, IEA based on IFNGR2 (Hsa)
- il6 (interleukin 6): implicated via orthology, IEA based on IL6 (Hsa)
- il7r (interleukin 7 receptor): marker via orthology, IEA based on IL7R (Hsa)
- LOC100496615 (sialic acid-binding lectin): marker via orthology, IEA based on Rnase3 (Rno)
- lrrc3c (leucine rich repeat containing 3C): implicated via orthology, IEA based on LRRC3C (Hsa)
- ltc4s (leukotriene C4 synthase, gene 1): implicated via orthology, IEA based on LTC4S (Hsa)
- ltc4s.2 (leukotriene C4 synthase, gene 2): implicated via orthology, IEA based on LTC4S (Hsa)
- mhc1-uaa (major histocompatibility complex, class I, UA alpha chain): implicated via orthology, IEA based on HLA-B (Hsa), HLA-C (Hsa)
- mhc1-uca (major histocompatibility complex, class 1, UC alpha chain): implicated via orthology, IEA based on HLA-B (Hsa), HLA-C (Hsa)
- mhc2-daa (major histocompatibility complex, class II, DA alpha): implicated via orthology, IEA based on HLA-DPA1 (Hsa)
- mhc2-dab (major histocompatibility complex, class II, DA beta): implicated via orthology, IEA based on HLA-DPB1 (Hsa), HLA-DRB1 (Hsa)
- mpo (myeloperoxidase): marker via orthology, IEA based on EPX (Hsa)
- nos1 (nitric oxide synthase 1): implicated via orthology, IEA based on NOS1 (Hsa)
- nos2 (nitric oxide synthase 2): implicated via orthology, IEA based on NOS2 (Hsa)
- npsr1 (neuropeptide S receptor 1): implicated via orthology, IEA based on NPSR1 (Hsa)
- pde4d (phosphodiesterase 4D): marker via orthology, IEA based on Pde4d (Rno)
- pgap3 (post-GPI attachment to proteins 3): implicated via orthology, IEA based on PGAP3 (Hsa)
- ptgdr (prostaglandin D2 receptor (DP)): implicated via orthology, IEA based on PTGDR (Hsa)
- rnase4 (ribonuclease A family member 4): marker via orthology, IEA based on Rnase3 (Rno)
- tbx21 (T-box 21): implicated via orthology, IEA based on TBX21 (Hsa)
- tnc (tenascin C): implicated via orthology, IEA based on TNC (Hsa)
- trpa1 (transient receptor potential cation channel, subfamily A, member 1): implicated via orthology, IEA based on Trpa1 (Rno)
- trpv1 (transient receptor potential cation channel, subfamily V, member 1): implicated via orthology, IEA based on Trpv1 (Rno)
- wdr36 (WD repeat domain 36): implicated via orthology, IEA based on WDR36 (Hsa)
- XB5802829 (amphinase-4-like): marker via orthology, IEA based on Rnase3 (Rno)

Disease: allergic asthma
An extrinsic asthma that is characterized by symptoms that are triggered by an allergic reaction caused by inhaled allergens such as dust mite allergen, pet dander, pollen and mold. The disease has symptom coughing, has symptom wheezing, has symptom shortness of breath or has symptom rapid breathing, and has symptom chest tightness.
Identifier: DOID:9415
Synonyms: extrinsic asthma with acute exacerbation; extrinsic asthma with status asthmaticus
Parent terms: is a respiratory allergy; is a extrinsic asthma
